Gene list: Testicular regression syndrome
Species: Homo sapiens
Database: Enrichr library DisGeNET
Set type: genes associated with a disease
Resource: https://www.disgenet.org

Genes (12):
NR5A1, SOX9, VAMP7, WWOX, SPART, ZFPM2, GATA4, NR0B1, WT1, DMRT3, MAP3K1, SRY
